# intestinal type N enteroendocrine cell differentiation

Organism: Rattus norvegicus
Source: Gene Ontology annotations
Aspect: biological process
Evidence codes: IEA electronic annotation; ISO sequence orthology; ISS sequence or structural similarity

The process in which relatively unspecialized cells acquire specialized structural and/or functional features of an intestinal type N enteroendocrine cell. Intestinal type N enteroendocrine cells are found in the ileum and jejunum and secrete neurotensin.

Genes annotated directly (1):
- Arx (aristaless related homeobox): involved in, ISS; IEA; ISO

Identifier: GO:7770024
Parent terms: is a enteroendocrine cell differentiation; is a intestinal epithelial cell differentiation
